Organism: Aspergillus nidulans FGSC A4
Source: Gene Ontology annotations
Aspect: biological process
Evidence codes: IBA biological aspect of ancestor

Genes annotated directly (1):
- ugd2 (putative UDP-glucose dehydrogenase Ugd1): involved in, IBA

GO term: glycosaminoglycan biosynthetic process
The chemical reactions and pathways resulting in the formation of glycosaminoglycans, any one of a group of linear polysaccharides composed of repeating disaccharide units.
Identifier: GO:0006024
Synonyms: glycosaminoglycan anabolism; glycosaminoglycan biosynthesis; glycosaminoglycan formation; glycosaminoglycan synthesis
Parent terms: is a aminoglycan biosynthetic process; is a glycosaminoglycan metabolic process
